MP:0011106 embryonic lethality between implantation and somite formation, incomplete penetrance
Mus musculus, Enrichr library MGI Mammalian Phenotype 2017

Set type: genes associated with a phenotype

Genes (21):
- Wdr1 (WD repeat domain 1)
- Amot (angiomotin)
- Nelfb (negative elongation factor complex member B)
- Lig3 (ligase III, DNA, ATP-dependent)
- Tfap2c (transcription factor AP-2, gamma)
- Smad4 (SMAD family member 4)
- Nr5a2 (nuclear receptor subfamily 5, group A, member 2)
- Nf2 (neurofibromin 2)
- Apc (APC, WNT signaling pathway regulator)
- Gdf3 (growth differentiation factor 3)
- Nfe2l1 (nuclear factor, erythroid derived 2,-like 1)
- Dad1 (defender against cell death 1)
- Gapdh (glyceraldehyde-3-phosphate dehydrogenase)
- Dsg2 (desmoglein 2)
- Slc40a1 (solute carrier family 40 (iron-regulated transporter), member 1)
- Egfr (epidermal growth factor receptor)
- Hif1a (hypoxia inducible factor 1, alpha subunit)
- Rangap1 (RAN GTPase activating protein 1)
- Cdk2ap1 (cyclin dependent kinase 2 associated protein 1)
- Rai1 (retinoic acid induced 1)
- Hba (hemoglobin alpha chain complex)
